Dental Pulp Exposure
Homo sapiens, Harmonizome dataset DisGeNET Gene-Disease Associations

Link: https://www.disgenet.org/browser/0/1/0/C0011406
Set type: disease
Association: gene-disease associations curated from genetic association studies
Measurement: genetic association by data aggregation from genome-wide association and other genetic association studies

Genes (7):
- BMP2 (bone morphogenetic protein 2)
- CD86 (CD86 molecule)
- HCN1 (hyperpolarization activated cyclic nucleotide gated potassium channel 1)
- HCN2 (hyperpolarization activated cyclic nucleotide gated potassium and sodium channel 2)
- HCN3 (hyperpolarization activated cyclic nucleotide gated potassium channel 3)
- OPTN (optineurin)
- S100B (S100 calcium binding protein B)
